Noonan syndrome 3
Rattus norvegicus, Alliance of Genome Resources disease annotations

A Noonan syndrome that has material basis in heterozygous mutation in the KRAS gene.

Identifier: DOID:0060581
Synonyms: NS3
Parent terms: is a autosomal dominant disease; is a Noonan syndrome
Evidence codes: IEA electronic annotation

Associated genes (4):
- Nras (NRAS proto-oncogene, GTPase): implicated via orthology, IEA based on Ras85D (Dme)
- Hrasl1 (HRas proto-oncogene, GTPase like 1): implicated via orthology, IEA based on Ras85D (Dme)
- Kras (KRAS proto-oncogene, GTPase): implicated via orthology, IEA based on KRAS (Hsa), Kras (Mmu), Ras85D (Dme)
- Hras (HRas proto-oncogene, GTPase): implicated via orthology, IEA based on Ras85D (Dme)
